Dysuria
Homo sapiens, Harmonizome dataset CTD Gene-Disease Associations

Painful or difficult urination. (Human Phenotype Ontology, HP_0100518)

Link: http://ctdbase.org/detail.go?type=disease&acc=MESH:D053159
Set type: disease
Association: gene-disease associations by manual literature curation
Measurement: association by literature curation

Genes (326):
ABCC1, GFRA1, H2AX, VCAM1, BUB3, GAMT, ABCB1, MCL1, THBS1, ABCG2, CASP8, PRC1, ERBB2, MGMT, UNG, E2F3, G0S2, ABCC2, TAGLN, CTSL, CCL2, MELK, CXCL8, BTG3, PRNP,
SPARC, CEBPB, TUBB, EGR1, STAT3, FAS, FAM234B, MDM2, TNFAIP3, HLA-G, TNFSF10, S100P, GEM, EPO, TGFB1, RFC3, RRM2, IL6, TP53, NOS3, CDK2, IL1RN, BRCA1, TAP1, LBP,
CASP3, TYMP, F3, PARP1, HMMR, CHEK1, THNSL2, NME1, SRI, ZNF552, MMP3, AKT2, KIF3A, SLC22A7, IGFBP4, TNFRSF10B, DKK1, CASP7, BIRC5, ABCC4, PPP1R2, CDKN1A, GSTP1, TNF, CYP3A4,
TNFRSF10A, CDC25B, GSTT1, CD151, RB1, PKP2, BECN1, IL1B, HSPA8, CCN2, GSTM1, RELA, CITED2, NRP1, DLC1, MCM6, AURKA, CA12, FCGR2A, TFAP2A, BIN1, NQO1, PPARG, PPIB, INHBA,
MAPK3, XIAP, BMP4, MAPK1, COL4A2, ODC1, ARL6IP5, CHI3L1, SLC3A2, UPK3A, CD8A, HMOX1, BDH1, NKAIN1, DDIT3, RAMP1, PHYH, POR, RRM2B, PLA2G4A, SCUBE2, CASP6, BAX, ANKRD1, PLSCR1,
STMN1, EGFR, ACKR3, APAF1, BBC3, SOD2, TOB1, APEX1, LMCD1, PROCR, TXNRD1, TERT, CYP1A1, CFLAR, MLH1, IRS1, C1QA, PSAP, CCND3, TFPI2, UGT1A1, NFAT5, INSIG1, TFPI, IL15RA,
ALAS2, TGFB2, HSPA1B, IFNG, SLPI, NFKB1, S100A11, AKT1, ATF5, NFIB, CASP9, MOK, FHL2, ITGB4, BCL2, AKR1C2, E2F1, MYC, LAMC2, BCL2L1, TRIB3, LCN2, CTSB, AMFR, CTNNB1,
CXCL1, CANX, ID2, PPP3CA, PTGS2, C3, CAV1, CD44, NR1I2, ISG15, MAD2L1, BIRC6, GADD45A, CDKN1B, NFE2L2, METRN, LMNB1, FADS1, HERPUD1, F2, FYN, PLA2G2A, TYMS, TAT, CAPN2,
CD68, ABCC5, MT2A, CDC25A, IGFBP3, GDNF, BBS4, FMOD, BIRC3, LDLR, SAT1, HADH, CSF1, MSH2, KDM4B, CIDEB, PCNA, HSD17B4, NFKBIA, SERPINE1, CTNND2, BUB1B, HIF1A, DRAM1, SLC22A5,
CCNG2, CDKN3, PLK1, TNC, IL18, TOP2A, BAD, G6PD, CAT, DIABLO, S100A4, STAT1, HDAC1, NPPA, NOS2, TJP3, FASLG, PLIN2, ERCC1, ALDOA, MPO, MAPK7, DEK, VEGFA, CSTA,
HMGN3, LMNA, ALDH1A1, CCND1, FNDC3B, XAF1, SLC47A1, HSPE1, CXCR6, B4GALT1, CDH1, FLT1, CYLD, HSPB1, SLC22A8, FKBP5, IL4, MMP2, BSCL2, CSE1L, DTYMK, LHB, CXCL10, FDFT1, HACL1,
VAV3, SLC2A2, CCNE1, MUCL1, EGR2, CREG1, NFATC3, NBL1, BID, IGFBP5, MAPK9, PERP, HDAC4, TNS3, FNBP1, MAPK8, CES2, PRL, UPK1A, SOAT1, HCP5, TRIM68, GCLM, CLDN7, FANCI,
CALR, EPHX1, ERBB4, FCER1G, RGS2, LDHA, CDC25C, IL12B, FN1, RGS1, QSOX1, ATF3, RAD51, CYP1A2, MAPK14, PRKCB, DLAT, BCAR3, CDC20, RPS27L, TRIM2, EMP3, SRGN, ADM, ID3,
RAC1
